# DNA geometric change (GO:0032392)

Organism: Homo sapiens
Source: miEAA, GO Annotations indirect mature

microRNAs (260):
hsa-miR-548u, hsa-miR-544b, hsa-miR-759, hsa-miR-1228-3p, hsa-miR-127-5p, hsa-miR-3919, hsa-miR-148a-3p, hsa-miR-135b-5p, hsa-miR-302b-3p, hsa-miR-519a-3p, hsa-miR-519c-3p, hsa-miR-1307-3p, hsa-miR-520c-3p, hsa-miR-153-3p, hsa-let-7a-2-3p, hsa-miR-150-5p, hsa-miR-5011-5p, hsa-let-7b-3p, hsa-miR-1179, hsa-miR-548av-3p, hsa-miR-200a-3p, hsa-miR-5089-5p, hsa-miR-6744-3p, hsa-miR-324-3p, hsa-miR-877-5p,
hsa-miR-4724-5p, hsa-miR-548ar-3p, hsa-miR-548ae-3p, hsa-miR-4778-3p, hsa-miR-6807-5p, hsa-miR-548j-3p, hsa-miR-1468-3p, hsa-miR-4798-5p, hsa-miR-5692a, hsa-miR-4324, hsa-miR-4328, hsa-miR-452-3p, hsa-miR-1304-3p, hsa-miR-8084, hsa-miR-186-3p, hsa-miR-302c-3p, hsa-miR-548n, hsa-miR-106b-5p, hsa-miR-4757-5p, hsa-miR-6790-3p, hsa-let-7g-5p, hsa-miR-548ah-3p, hsa-miR-595, hsa-miR-652-3p, hsa-miR-548t-5p,
hsa-miR-4424, hsa-miR-193a-3p, hsa-miR-1247-3p, hsa-miR-4766-3p, hsa-miR-4744, hsa-miR-511-3p, hsa-miR-124-3p, hsa-miR-642a-3p, hsa-miR-4707-3p, hsa-miR-3123, hsa-miR-34a-5p, hsa-miR-6809-3p, hsa-miR-362-3p, hsa-miR-20a-3p, hsa-miR-6741-3p, hsa-miR-520a-3p, hsa-miR-1913, hsa-miR-548az-3p, hsa-miR-181d-5p, hsa-miR-122-3p, hsa-miR-6821-3p, hsa-miR-4797-5p, hsa-miR-513b-5p, hsa-miR-3622a-3p, hsa-miR-26b-5p,
hsa-miR-5196-3p, hsa-miR-23b-3p, hsa-miR-7161-5p, hsa-miR-4284, hsa-miR-558, hsa-miR-548ah-5p, hsa-miR-3150b-3p, hsa-miR-4768-5p, hsa-miR-6792-3p, hsa-miR-6749-3p, hsa-miR-335-5p, hsa-miR-557, hsa-miR-4772-3p, hsa-miR-191-3p, hsa-miR-670-3p, hsa-miR-3174, hsa-miR-1277-5p, hsa-miR-3177-5p, hsa-miR-1236-3p, hsa-miR-139-5p, hsa-miR-4638-5p, hsa-miR-1183, hsa-miR-8485, hsa-miR-548am-3p, hsa-miR-300,
hsa-miR-526b-3p, hsa-miR-219a-1-3p, hsa-miR-6881-3p, hsa-miR-548az-5p, hsa-miR-519d-3p, hsa-let-7g-3p, hsa-miR-4699-3p, hsa-miR-302d-5p, hsa-miR-4789-5p, hsa-miR-130a-5p, hsa-miR-23a-3p, hsa-miR-6868-3p, hsa-miR-4691-5p, hsa-miR-373-3p, hsa-miR-1200, hsa-miR-3677-5p, hsa-miR-3160-3p, hsa-miR-218-5p, hsa-miR-135a-5p, hsa-miR-328-3p, hsa-miR-6747-3p, hsa-miR-877-3p, hsa-miR-4727-3p, hsa-miR-4733-3p, hsa-miR-5580-3p,
hsa-miR-4436a, hsa-miR-302d-3p, hsa-miR-6514-3p, hsa-miR-6833-3p, hsa-miR-582-5p, hsa-miR-548x-3p, hsa-miR-548aj-3p, hsa-miR-4452, hsa-miR-93-5p, hsa-miR-520e-3p, hsa-miR-548aq-3p, hsa-miR-374a-5p, hsa-miR-4682, hsa-miR-4793-5p, hsa-miR-4668-5p, hsa-miR-20a-5p, hsa-miR-6778-3p, hsa-miR-3609, hsa-miR-148b-3p, hsa-miR-4433b-3p, hsa-miR-4793-3p, hsa-miR-520h, hsa-miR-6791-3p, hsa-miR-6858-5p, hsa-miR-129-5p,
hsa-miR-302a-3p, hsa-miR-1237-3p, hsa-miR-6878-3p, hsa-miR-1976, hsa-miR-4460, hsa-miR-3928-5p, hsa-miR-4689, hsa-miR-4487, hsa-miR-302e, hsa-let-7b-5p, hsa-miR-548l, hsa-miR-1911-3p, hsa-miR-183-3p, hsa-miR-571, hsa-miR-507, hsa-miR-17-5p, hsa-miR-520d-3p, hsa-miR-520g-3p, hsa-miR-205-5p, hsa-miR-6829-3p, hsa-miR-660-3p, hsa-miR-4742-5p, hsa-miR-302b-5p, hsa-miR-3941, hsa-miR-6506-5p,
hsa-miR-374c-3p, hsa-miR-3924, hsa-miR-519b-3p, hsa-miR-100-5p, hsa-miR-92a-3p, hsa-miR-5000-3p, hsa-miR-6806-3p, hsa-miR-4325, hsa-miR-4668-3p, hsa-miR-98-3p, hsa-miR-153-5p, hsa-miR-4275, hsa-let-7f-1-3p, hsa-miR-5193, hsa-miR-6891-3p, hsa-let-7e-5p, hsa-miR-548p, hsa-miR-450b-5p, hsa-miR-4722-3p, hsa-miR-3680-3p, hsa-miR-320a-3p, hsa-miR-18a-3p, hsa-miR-381-3p, hsa-miR-6515-3p, hsa-miR-6753-5p,
hsa-miR-302f, hsa-miR-106a-5p, hsa-miR-329-3p, hsa-miR-22-3p, hsa-miR-548f-3p, hsa-miR-27b-3p, hsa-miR-512-3p, hsa-miR-33a-5p, hsa-miR-141-5p, hsa-miR-223-5p, hsa-miR-6798-5p, hsa-miR-6869-5p, hsa-let-7a-3p, hsa-miR-4485-5p, hsa-miR-3119, hsa-miR-642b-3p, hsa-miR-603, hsa-miR-21-5p, hsa-miR-1248, hsa-miR-6870-3p, hsa-miR-3120-3p, hsa-miR-372-3p, hsa-miR-212-5p, hsa-miR-6072, hsa-miR-3152-3p,
hsa-miR-5589-5p, hsa-miR-6727-3p, hsa-miR-4796-3p, hsa-miR-6894-3p, hsa-miR-190a-3p, hsa-miR-6809-5p, hsa-miR-4684-5p, hsa-miR-4731-5p, hsa-miR-548e-3p, hsa-miR-891b, hsa-miR-106a-3p, hsa-miR-548a-3p, hsa-miR-181a-5p, hsa-miR-4509, hsa-miR-23c, hsa-miR-20b-5p, hsa-miR-3613-3p, hsa-miR-187-5p, hsa-miR-4673, hsa-miR-4252, hsa-miR-3622b-3p, hsa-miR-4645-5p, hsa-miR-142-3p, hsa-miR-4784, hsa-miR-1281,
hsa-miR-648, hsa-miR-520b-3p, hsa-miR-548c-3p, hsa-miR-24-3p, hsa-miR-181b-5p, hsa-miR-6890-3p, hsa-miR-619-5p, hsa-miR-545-3p, hsa-miR-193b-3p, hsa-miR-5586-3p
